GO term: renal water homeostasis
Species: Canis lupus familiaris
Database: Gene Ontology annotations
Description: Renal process involved in the maintenance of an internal steady state of water in the body.
Identifier: GO:0003091
Synonyms: water homeostasis by the renal system
Parent terms: is a renal system process; is a multicellular organismal-level water homeostasis
Child terms with annotated genes: renal water transport (2)
Aspect: biological process
Evidence codes: IEA electronic annotation; ISS sequence or structural similarity

Genes annotated directly (2):
- ADCY6 (adenylate cyclase 6): involved in, ISS
- AQP2 (aquaporin 2): involved in, IEA

Further genes annotated to more specific terms (2):
- AQP1 (aquaporin 1)
- AVPR2 (arginine vasopressin receptor 2)
